microRNA set: regulation of proteasomal ubiquitin-dependent protein catabolic process
Species: Homo sapiens
Database: miEAA, miRPathDB GO Biological process mature

microRNAs (9):
hsa-miR-1180-3p hsa-miR-138-5p hsa-miR-155-5p hsa-miR-15a-5p hsa-miR-15b-5p hsa-miR-183-5p hsa-miR-195-5p hsa-miR-505-5p hsa-miR-595
